Organism: Schizosaccharomyces pombe
Source: PomBase single-locus phenotype annotations

Genes whose perturbation gives this phenotype (10):
- sid2 (serine/threonine protein kinase (NDR family) Sid2): sid2-250 (amino_acid_mutation, Not assayed or wild type, microscopy) PMID:23394829
- kms2 (protein Kms2): kms2+ (wild_type, Knockdown, microscopy) PMID:24963130
- klp9 (kinesin-6 family microtubule motor protein Klp9): klp9delta (deletion, microscopy) PMID:28178520
- mis12 (MIS12/MIND complex Mis12): mis12-537 (amino_acid_mutation, Not assayed or wild type, microscopy) PMID:15930132
- alp4 (gamma tubulin complex GCP2 subunit Alp4): alp4-1891 (unknown, Not assayed or wild type, microscopy) PMID:11952833
- did4 (ESCRT-III subunit protein DID4): did4delta (deletion, microscopy) PMID:37783794
- vps24 (ESCRT-III subunit protein VPS24): vps24delta (deletion, microscopy) PMID:37783794
- cdc16 (two-component GAP Cdc16): cdc16-116 (amino_acid_mutation, Not assayed or wild type, microscopy) PMID:25501814
- alp5 (chromatin-remodeling complex subunit Arp4): alp5-1134 (amino_acid_mutation, Not assayed or wild type, microscopy) PMID:15483052
- cdc13 (G2/M B-type cyclin Cdc13): cdc13delta1-81 (partial_amino_acid_deletion, Not assayed or wild type, microscopy) PMID:22119525

Further genes annotated to more specific terms (3):
- fim1 (fimbrin)
- nuf2 (protein Nuf2)
- sim4 (kinetochore protein sim4)

Phenotype: increased duration of protein localization to mitotic spindle pole body
A cell phenotype observed in the vegetative growth phase of the life cycle in which one or more proteins is localized to the mitotic spindle pole body for a longer time than normal.
Identifier: FYPO:0001837
Synonyms: increased duration of protein localisation to mitotic spindle pole body; increased duration of protein localization to mitotic SPB; increased duration of protein localization to spindle pole body during vegetative growth; prolonged protein localization to mitotic spindle pole body
Parent terms: is a abnormal protein localization to mitotic spindle pole body
Child terms with annotated genes: increased duration of protein localization to mitotic spindle pole body during anaphase (3)
